# response to methanol (GO:0033986)

Organism: Mus musculus
Source: miEAA, GO Annotations indirect mature

microRNAs (8):
mmu-miR-467f, mmu-miR-3082-5p, mmu-miR-466f-3p, mmu-miR-669c-3p, mmu-miR-743a-3p, mmu-miR-743b-3p, mmu-miR-3057-3p, mmu-miR-466q
